# C8orf47

Organism: Homo sapiens
Source: miEAA, NPInter mature

microRNAs (19):
- hsa-miR-132-3p
- hsa-miR-155-3p
- hsa-miR-2115-3p
- hsa-miR-212-3p
- hsa-miR-218-1-3p
- hsa-miR-218-2-3p
- hsa-miR-379-3p
- hsa-miR-380-3p
- hsa-miR-411-3p
- hsa-miR-483-3p
- hsa-miR-494-3p
- hsa-miR-545-3p
- hsa-miR-548f-3p
- hsa-miR-559
- hsa-miR-570-3p
- hsa-miR-577
- hsa-miR-589-3p
- hsa-miR-600
- hsa-miR-942-5p
